MECP2 regulates neuronal receptors and channels
Homo sapiens, miEAA, miRPathDB Reactome mature

microRNAs (14):
- hsa-miR-139-5p
- hsa-miR-200b-3p
- hsa-miR-199a-3p
- hsa-miR-433-3p
- hsa-miR-34a-5p
- hsa-miR-449a
- hsa-miR-1179
- hsa-miR-130a-3p
- hsa-miR-429
- hsa-miR-148a-3p
- hsa-miR-200c-3p
- hsa-miR-376a-5p
- hsa-miR-4766-5p
- hsa-miR-34b-3p
